Gene list: TG(22:5(4Z,7Z,10Z,13Z,16Z)/18:3(6Z,9Z,12Z)/22:6(4Z,7Z,10Z,13Z,16Z,19Z))
Species: Homo sapiens
Database: Harmonizome dataset HMDB Metabolites of Enzymes
Link: http://www.hmdb.ca/metabolites/HMDB55043
Set type: metabolite
Association: protein-metabolite associations by manual literature curation
Measurement: association by literature curation

Genes (34):
CD36, LPL, CPT1A, PNPLA4, CPT1B, APOA1, CETP, MOGAT2, PNLIP, PNLIPRP2, LIPC, PNPLA3, APOA5, LIPF, MTTP, APOB, DGAT2, CES1, PNLIPRP1, MOGAT1, CEL, MGLL, APOE, MOGAT3, DGAT1,
CPT2, LIPG, PLB1, LIPE, LIPA, P4HB, SLC27A1, APOC3, APOA4
